# CRCMSL (mitogen-activated protein kinase kinase 6)

Organism: Homo sapiens
Source: LncTarD

Positively regulated targets (1):
- HMGB2 (high mobility group box 2): Colorectal cancer, interact with protein, cell growth(+);cell metastasis(+);epithelial to mesenchymal transition(+); PMID 30575817
